Organism: Pseudomonas aeruginosa PAO1
Source: Gene Ontology annotations
Aspect: molecular function
Evidence codes: IDA direct assay; IEA electronic annotation

Genes annotated directly (5):
- betT1: enables, IDA PMID:21478341
- PA0030 (hypothetical protein): enables, IEA
- PA3933: enables, IDA PMID:21478341
- PA5378 (hypothetical protein): enables, IDA PMID:19919675; IEA
- PA5388 (hypothetical protein): enables, IEA

GO term: choline binding
Binding to choline, the amine 2-hydroxy-N,N,N-trimethylethanaminium.
Identifier: GO:0033265
Parent terms: is a cation binding
